Gene list: BIOCARTA_CELLCYCLE_PATHWAY
Species: Mus musculus
Database: MSigDB 2026.2.Mm, BioCarta pathways
Description: Cyclins and Cell Cycle Regulation. The cell cycle is regulated by the interplay of many molecules. Key among these are the cyclins which are expressed and then degraded in a concerted fashion to drive the stages of the cell cycle. Cyclins combine with cyclin dependent kinases (cdks) to form activated kinases that phosphorylate targets leading to cell cycle regulation. A breakdown in the regulation of this cycle can lead to out of control growth and contribute to tumor formation. Defects in many of the molecules that regulate the cell cycle have been implicated in cancer. Key among these are p53, the cdk inhibitors (p15, p16, p18, p19, p21, p27), and Rb, all of which act to keep the cell cycle from progressing until all repairs to damaged DNA have been completed.

Members (23):
- Ccna1 (cyclin A1)
- Ccnb1 (cyclin B1)
- Ccnd1 (cyclin D1)
- Ccnd2 (cyclin D2)
- Ccnd3 (cyclin D3)
- Ccne1 (cyclin E1)
- Ccnh (cyclin H)
- Cdc25a (cell division cycle 25A)
- Cdk1 (cyclin dependent kinase 1)
- Cdk2 (cyclin dependent kinase 2)
- Cdk4 (cyclin dependent kinase 4)
- Cdk6 (cyclin dependent kinase 6)
- Cdk7 (cyclin dependent kinase 7)
- Cdkn1a (cyclin dependent kinase inhibitor 1A)
- Cdkn1b (cyclin dependent kinase inhibitor 1B)
- Cdkn2a (cyclin dependent kinase inhibitor 2A)
- Cdkn2b (cyclin dependent kinase inhibitor 2B)
- Cdkn2c (cyclin dependent kinase inhibitor 2C)
- Cdkn2d (cyclin dependent kinase inhibitor 2D)
- E2f1 (E2F transcription factor 1)
- Rb1 (RB transcriptional corepressor 1)
- Rbl1 (RB transcriptional corepressor like 1)
- Tfdp1 (transcription factor Dp 1)
